Organism: Sus scrofa
Source: Gene Ontology annotations
Aspect: biological process
Evidence codes: IEA electronic annotation

Genes annotated directly (1):
- XRCC3 (X-ray repair cross complementing 3): involved in, IEA

Further genes annotated to more specific terms (3):
ERCC1, SLX1A, SLX4

GO term: telomere maintenance via telomere trimming
A process that contributes to the maintenance of proper telomeric length and structure via the activation of telomere shortening pathways that compensate telomerase-dependent excessive telomere elongation. Telomere attrition is mediated by a mechanism which involves the generation of single-stranded C-rich telomeric DNA, and the formation and removal of double-stranded telomeric circular DNA (T-circles). Telomere trimming is an independent pathway to recombination-mediated telomere elongation and the well-documented gradual telomere attrition that accompanies cellular replication.
Identifier: GO:0090737
Parent terms: is a telomere maintenance
Child terms with annotated genes: t-circle formation (4)
